Organism: Homo sapiens
Source: Enrichr library Rare Diseases GeneRIF ARCHS4 Predictions
Set type: genes associated with a disease
Resource: https://www.ncbi.nlm.nih.gov/gene/about-generif

Genes (200):
CYP2J2, PGM1, FITM1, MAP4, SYNPO, CNOT12, PGM5, DES, HSPB3, CDC42BPB, NMRK2, ADCY5, PERM1, FABP3, CRIP2, ACO2, MYOZ2, NPY6RP, NRAP, MYL2, MYL7, SLC27A6, PDE4DIP, OBSCN, HRC,
MYL4, ITGA7, FBXO40, SH3D19, TNNT2, IRF6, PERP, KIF1C, SRL, TRIM63, SVIL, SNTA1, TRIM29, CORO6, TNS1, PXDNL, STRN, DSP, HHATL, TNNI3, ASB2, CTNNA3, ITGB1BP2, SPHKAP, PKP3,
SMPX, NKX2-5, PKP2, POPDC1, CH17-472G23.4, SCN5A, PPFIBP1, TACC2, JPH2, SLC4A3, PAM, MYH6, FILIP1, DCAF6, B4GALNT3, PALM2AKAP2, SLC20A2, TOM1L2, DMD, ANKRD1, TXLNB, FYCO1, MB, SYNPO2L, DSC3,
SMYD1, MYOCD, TRIM54, PALLD, ZBTB47, FHOD3, MYH7, MYO18A, HSPB7, SGCG, MYOM2, CASQ2, EXOC6B, ALPK3, MYPN, TECRL, MAP3K6, GJA3, TNNC1, LAD1, ACTN2, CLTB, DAG1, KIF13A, TBX5,
MEF2A, PRSS42P, MFN2, MYBPC3, LDHD, ALPK2, FHL2, TINAGL1, MYL3, LRRC2, PDLIM5, TNNI3K, PPP1R3A, TSPAN9, C10orf71, STYXL2, SGCA, CLIC5, NEBL, TANC1, SMCO1, HADHB, TCAP, RP11-415I12.2, COX6A2,
POPDC2, MYZAP, SYNM, SORBS2, KLF5, CTNND1, SAMD4A, GPD1L, CMYA5, RBM24, GYS1, PGAM2, S100A1, CCDC141, AC013461.1, SLC41A1, RHOQ, MLIP, LAMA2, SORBS1, SLC25A4, MYO1C, KLHL31, ABLIM1, PLN,
USP13, THSD4, MYOM3, SMTN, ESRRA, XIRP1, CKMT2, LMOD2, SDC1, SPEG, TTN, HSPB8, TPM1, JUP, SH3RF2, HSPB6, ACADVL, CAST, PPP1R12B, DUSP3, MMP15, APOBEC2, LRRC14B, XIRP2, LAMB2,
TRDN, LIMS2, PTP4A3, ENO3, NFE2L1, SLC12A4, PLPP7, PRSS44P, NEURL1B, ADCY6, UNC45B, LDB3, MYO18B, NEXN, ADPRHL1, TBX20, CTNNA1, RYR2, OGDH, CSRP3, MYOM1, PACSIN3, FHL1, ATP2A2, HIPK3

Set: Arrhythmogenic right ventricular dysplasia
